Relations of Homo sapiens CELSR1 in curated interaction databases, through Pathway Commons

CELSR1 interacts with ADAMTS13 (BioGRID) [PMID 33961781]; ATF2 (BIND) [PMID 15546613]; BRICD5 (BioGRID) [PMID 33961781]; BTNL2 (BioGRID) [PMID 33961781]; C1QB (BioGRID) [PMID 33961781]; C1orf54 (BioGRID) [PMID 33961781]; C2CD4B (BioGRID) [PMID 33961781]; CANT1 (BioGRID) [PMID 26186194]; CD160 (BioGRID) [PMID 33961781]; CDHR4 (BioGRID) [PMID 33961781]; CFC1 (BioGRID) [PMID 33961781]; CHRNA9 (BioGRID) [PMID 26186194]; CLU (IntAct/BioGRID) [PMID 28514442, 33961781]; CMA1 (BioGRID) [PMID 33961781]; CRISP2 (BioGRID) [PMID 33961781]; CTSG (BioGRID) [PMID 33961781]; DCANP1 (BioGRID) [PMID 33961781]; DDX39A (BioGRID) [PMID 26186194]; DENND4A (BIND) [PMID 14980218]; DKKL1 (IntAct/BioGRID) [PMID 28514442, 33961781]; DNAJB9 (BioGRID) [PMID 33961781]; E2F1 (BIND) [PMID 11799066, 11799067]; E2F4 (BIND) [PMID 11799066, 11799067, 15525513, 15782160]; EDN3 (BioGRID) [PMID 33961781]; ESR1 (BIND/IntAct/BioGRID) [PMID 16009131, 31527615].
CELSR1 interacts with FIBIN (BioGRID) [PMID 33961781]; FMOD (BioGRID) [PMID 33961781]; FOXA1 (BIND) [PMID 16009131]; FUT8 (BioGRID) [PMID 33961781]; GGH (BioGRID) [PMID 33961781]; H3-4 (BIND) [PMID 15680324]; HEATR6 (BIND) [PMID 16009131]; HLA-DRA (BioGRID) [PMID 26186194, 33961781]; HSCB (IntAct/BioGRID) [PMID 28380382]; INHBE (BioGRID) [PMID 33961781]; ISLR (BioGRID) [PMID 33961781]; JUN (BIND) [PMID 15546613]; KLK15 (BioGRID) [PMID 33961781]; LAG3 (BioGRID) [PMID 33961781]; LY86 (BioGRID) [PMID 33961781]; LYPD1 (BioGRID) [PMID 33961781]; LYPD6 (BioGRID) [PMID 26186194]; LYZL1 (BioGRID) [PMID 33961781]; MSTN (BioGRID) [PMID 33961781]; NUP210P1 (BioGRID) [PMID 33961781]; NXPH2 (IntAct/BioGRID) [PMID 26186194, 28514442, 33961781]; NXPH3 (BioGRID) [PMID 33961781]; OIT3 (BioGRID) [PMID 33961781]; PCDH12 (IntAct/BioGRID) [PMID 28514442, 33961781]; PCDHGB1 (IntAct/BioGRID) [PMID 28514442, 33961781].
CELSR1 interacts with POLR2A (BIND) [PMID 15899964, 16009131]; PRG2 (BioGRID) [PMID 33961781]; PSAP (IntAct/BioGRID/HPRD) [PMID 16169070]; PTCH1 (BioGRID) [PMID 33961781]; RBL2 (BIND) [PMID 15525513]; RELA (BIND) [PMID 14527995]; RYK (BioGRID) [PMID 21875946, 33961781]; SDF2L1 (BioGRID) [PMID 33961781]; SEC62 (BioGRID) [PMID 34079125]; SFTPC (BioGRID) [PMID 33961781]; SIRPD (BioGRID) [PMID 33961781]; SIRT6 (IntAct/BioGRID) [PMID 28514442]; SLAMF1 (IntAct/BioGRID) [PMID 28514442]; SOX2 (BioGRID) [PMID 34732716]; SP1 (BIND) [PMID 14980218]; SPSB4 (BioGRID) [PMID 33961781]; SSX6P (BioGRID) [PMID 33961781]; TAF1 (BIND) [PMID 15899964]; TGOLN2 (BioGRID) [PMID 35696571]; TMEM106A (BioGRID) [PMID 33961781]; TMEM87A (BioGRID) [PMID 33961781]; TOP3B (BioGRID) [PMID 35748872]; TP53 (BIND) [PMID 14980218]; TRGV3 (BioGRID) [PMID 33961781]; TRIM25 (BioGRID) [PMID 29117863].
CELSR1 interacts with TRIM67 (BioGRID) [PMID 36215168]; VIRMA (BioGRID) [PMID 29507755]; XAGE1A (IntAct/BioGRID) [PMID 28514442]; XAGE1B (IntAct/BioGRID) [PMID 28514442]; ZBBX (IntAct/BioGRID) [PMID 28514442].